Compound: CYTOCHALASIN B
Species: Homo sapiens
Database: DSigDB
Evidence: PubChem bioassay activity

Targets (18):
- APP (amyloid beta precursor protein)
- CFTR (CF transmembrane conductance regulator)
- DRD3 (dopamine receptor D3)
- GMNN (geminin DNA replication inhibitor): Potency 5.8048 uM
- GNA15 (G protein subunit alpha 15)
- IDH1 (isocitrate dehydrogenase (NADP(+)) 1): Potency 1.2995 uM
- JAK2 (Janus kinase 2)
- MDM2 (MDM2 proto-oncogene)
- MDM4 (MDM4 regulator of p53)
- NCF1 (neutrophil cytosolic factor 1)
- NPY1R (neuropeptide Y receptor Y1)
- NR5A1 (nuclear receptor subfamily 5 group A member 1)
- PAX8 (paired box 8)
- PRNP (prion protein (Kanno blood group))
- S1PR1 (sphingosine-1-phosphate receptor 1)
- S1PR4 (sphingosine-1-phosphate receptor 4)
- TAAR1 (trace amine associated receptor 1)
- TDP1 (tyrosyl-DNA phosphodiesterase 1): Potency 0.6089 uM; Potency 0.6513 uM; Potency 0.6832 uM; Potency 1.8356 uM
